PMC9691391-7945884.f3.pdf-131-ENSG00000117676 RPS6KA1
Homo sapiens, Enrichr library Rummagene kinases

Study: PMC9691391
Set type: gene sets mined from supplementary tables of open-access papers
Resource: https://rummagene.com/

Genes (48):
KIAA1328, MPZ, DNAAF9, TOR2A, USP36, PPP1R3D, PI4K2B, ZNF408, ZCCHC12, LPIN2, AKT1, GCSH, PPA2, TMPRSS5, ATP13A2, FAM114A1, FAM124B, RGS4, RELA, NUDT9, OGFOD1, ANGEL1, WIPF2, PFKFB2, IL1R1,
CADM1, ZDHHC4, KCNH1, RPS27L, LPAR3, ING2, RAB40C, FAM111A, WDR37, MTIF2, ST6GALNAC4, RMND1, CNPY4, ZCCHC18, MDK, HSPE1, BPNT1, RAB5A, LSM3, MAP10, DNAAF5, STX2, LRRCC1
